Organism: Homo sapiens
Source: Enrichr library Rummagene kinases
Set type: gene sets mined from supplementary tables of open-access papers
Resource: https://rummagene.com/

Genes (105):
IFNAR1, IFNA4, IFNA21, FADD, IFNA2, IRF3, CCL4L2, AKT2, MYD88, IFNA14, STAT1, CCL3L1, CCL5, IFNA1, CD86, IFNB1, IFNA7, CXCL11, PIK3CB, CD40, CCL18, CXCL9, TLR9, TLR2, MAPK9,
IFNA5, MAPK14, IFNAR2, CCL4L1, TIRAP, TBK1, CHUK, PIK3R3, SPP1, JUN, CCL3, CD14, TLR5, IKBKB, TLR7, TAB2, IL12A, MAPK11, MAPK8, TLR1, TICAM1, MAP2K1, PIK3CD, IRAK4, MAP2K2,
TRAF6, TNF, PIK3R2, TLR4, CTSK, MAP3K8, CXCL10, CD80, TAB1, MAP2K3, RELA, TLR8, NFKBIA, MAPK13, RIPK1, LY96, IFNA17, MAPK12, MAPK3, IKBKG, IFNA13, LBP, IFNA6, NFKB1, IFNA16,
IKBKE, MAPK1, PIK3CA, IRAK1, AKT3, IFNA10, IL6, FOS, IL12B, TLR6, MAP2K7, IRF7, MAPK10, CCL4, IRF5, IL1B, MAP3K7, MAP2K6, CASP8, TLR3, TICAM2, MAP2K4, PIK3R5, PIK3R1, IFNA8,
TOLLIP, PIK3CG, TRAF3, CCL3L3, RAC1

Set: PMC8490642-Table1.XLSX-Sheet1-AKT1 AKT1
Study: PMC8490642
